Experiment (factor, cell type, genome): TCF7L2 HEPG2 HG19
Species: Homo sapiens
Database: ChEA3, ENCODE ChIP-seq library
Content: genes bound by the factor in one ENCODE ChIP-seq experiment

Putative targets (497):
COX20, SLCO1B3, TCF7, IST1, MLLT6, RALGAPA1, RGN, SP3, SNX17, LY75-CD302, WDR74, MIR4437, LDLRAD1, TMEM59L, C4BPB, ST3GAL3, BCS1L, MRPS11, PFDN4, H1-0, ADH6, FGA, WWP1, DAP, UGT2A3,
B3GALT1, APOA5, EIF2B4, HNMT, ITIH2, UGP2, GTF2H5, GLT8D1, PIM3, TMEM177, DISC1, GREB1, EVA1A, MRPL23-AS1, AHCY, ZNF799, UGT2B11, PLA2G7, CYP3A43, CA5A, STRN, BDH1, RNF43, MATN3, MIR4775,
DPP8, BAHCC1, DUSP19, DEFB127, MANSC1, SRXN1, HOXD1, CALM2, CDK5, SERPIND1, WASF3, GNG5, COG2, SPTLC3, F5, C20orf204, NMBR, APOB, SEL1L2, CHI3L1, WIPI1, RNF128, MNX1, KCNG3, APOH,
HP, NCOA3, MIR3148, NEK2, TXLNGY, SERAC1, UROC1, LY75, FCHSD2, YAP1, H2AC13, PLA2G2E, UPRT, TNFAIP3, PDLIM5, MYO18A, RCBTB1, EFNA1, PIM1, SLC30A4, EPAS1, MIR4429, AVPI1, AGT, AFF1,
ANO4, DUSP16, BCAS1, HGD, ZNF710, TRIM8, ANGPTL3, INSIG2, NR1D1, C5, RUNX1-IT1, ROCK2, GRB7, ALDH4A1, CDCA8, COL27A1, CCL20, RAB20, ZNF823, SEC22B, MAT1A, MIR3685, GGA2, MIR3175, ASGR1,
AP3M1, APTX, ZNF322, KYNU, LYZ, MIR663B, PHOSPHO1, NODAL, DEFB125, DNAJB3P, SERPINA11, HEPACAM, TMEM161A, MIR586, ATP6V1C1, ARHGAP28, MNX1-AS1, FAM169A, MIR3143, SLC17A2, PAAF1, SP5, TLE1, ST7, SRPK1,
SEM1, GIPC2, ZNF189, DCBLD2, CYP7A1, NR1I2, DKK1, FRG1BP, MLLT10P1, PCBP1-AS1, H2AC12, LGR5, ATF1, FAM111A, CP, SEC11C, MIRLET7I, AGFG2, FOXRED2, RAD18, NFKBIA, FRG1, SPTSSA, AXIN2, ZSWIM3,
CABIN1, FAM177A1, SLC9A8, EPS8L2, MIR3150B, SMPD3, MTUS1, PDE4DIP, CCDC81, ANKEF1, YAF2, DHX35, ARHGEF28, ST7-OT4, MIR4796, SLC4A2, UBE2QL1, IGSF23, MOB4, PRM1, SP8, KIF13A, FZD3, FGL1, TMED6,
VMO1, SAA4, KIF20B, ARHGAP5, MIR371A, IDH1, ZC3H15, ZNF703, SLC16A11, ZNF775, ZNF595, SNORA36B, UFM1, HNRNPUL1, BRCA2, CSNK1A1, AMPD2, NFE2L2, MIR3648-1, SLC7A6, CPA5, DLX6, HTR2B, ZNF718, BCL2L1,
SERPINA7, MIR3193, BIN3-IT1, GABRB2, H4C9, MYADM, MIR4434, SERPINB9P1, ITGAE, SCN3A, LIMS1, IFIH1, NMRAL2P, IL1R1, UNC93A, KRTAP3-1, CXXC5, BAG3, SGK2, MIR548F1, HSD17B4, PCED1B, NCOA4, F13B, MIR100,
MREG, ASPH, SNORA70F, TMEM51, DEFB129, ACSL5, RPS27, OR51G2, DGKD, MIR644A, STOM, RDX, STRIP1, IL17RE, H2BC12, ARPP19, TMEM212, GSTO1, POLD3, CPS1-IT1, CCDC88A, FRAS1, GNB1L, NAGPA, MIR320C1,
SPATA2, ERAP2, SH3RF2, MIR4711, C7, SPARCL1, MIR3142, FGF19, FABP1, SLC6A14, ACE2, GSTA7P, AIFM2, MRPL46, CDK6, NR1H4, DDC, ACVR1C, ZMIZ1, MLXIPL, ST7-AS1, N4BP2, PUM1, MIR331, PHF10,
SULT2A1, AMOTL2, CHGB, LINC00525, ZFX, MGST2, SLC22A23, ACOT8, CDO1, DIXDC1, A2M, STEAP2, GLTPD2, UGT2B7, APOA2, MC1R, NKD1, UGT2B4, USP10, RAB12, DOCK11, ZNF563, SNORA38B, BPIFB2, DHCR7,
PSMA6, RHBDF2, LOX, SMAD7, MBTD1, SLC25A45, FRMD8, ZNF441, ARSB, TMEM141, RRBP1, SMR3B, FANK1, SOWAHB, SOAT2, ITIH1, BAAT, ADK, DNAJB1, DUSP6, SMTN, AK3, SPRY1, ALDH3A2, AFTPH,
SCMH1, ETV4, PART1, KLF6, RRAGA, GCG, MIR664A, ATL2, OR6C74, LINC00273, TAF8, ZNF827, ANP32A, SSR2, GGH, TMEM123, SLC38A8, KIAA0408, ID1, ATP5F1E, NELFCD, SPPL2A, C8A, CRLS1, MIR4734,
PSD3, SP9, RBMS1, MAN1A1, CHMP4C, BNIP1, ZNF839, PPID, CCND3, PDE4D, MIR4273, HECTD1, TANC1, TACR2, ZNF417, CES1, DEFB115, ABCC2, MIR4729, VTN, MSL3, TGFBR2, HMGCR, AFP, DDIT3,
PEX13, MIR4756, SPCS1, IKBKE, CD164, MIR30C1, RRP7A, DHCR24, MIR4503, AKR1C4, FDXACB1, STAMBPL1, SCN7A, RAMP1, ANKRD30BL, YIPF1, ROCK1P1, MIR549A, CTSS, NR0B2, PCGEM1, REPS1, MAP3K1, SH3BGRL2, IRS1,
TOMM40L, CS, HEBP2, SLC61A1, PLIN1, CLUHP3, ELF1, TNFRSF19, CYP27A1, KRT33A, SUPT20H, MTFR2, CCDC66, PUS10, ZNF83, PIAS1, MTR, CCND1, QPCT, PLAAT5, NFE2, ZNF503, CNOT9, AFM, GFRAL,
SLC22A3, MBD6, ABCA10, SIK3, TNRC18, ATF7IP2, NBPF10, COA4, PGC, NRBP1, SLC25A28, ASAP2, SH3PXD2A, FH, SEMA4G, ZNF443, SARM1, NARF, ZNRF3, SELENOP, TINAGL1, AHSG, PCBP1, MIR548H4, ALDH3A1,
KDM2B, OR2AT4, ZNF142, RBM39, CYB5A, RNF157, MIR3150A, ZNF503-AS2, MRPL50, MED23, UBA3, TLE3, H2BC13, CTNNBL1, UTP14C, RASSF10, ISM2, PHF8, SNRPC, MYO5A, MED1, HINT3
